centronuclear myopathy 1
Xenopus tropicalis, Alliance of Genome Resources disease annotations

An autosomal dominant centronuclear myopathy characterized by slowly progressive muscle wasting and weakness involving mainly the limb girdle, trunk, and neck muscles that has material basis in heterozygous mutation in DNM2 on 19p13.2.

Identifier: DOID:0111223
Synonyms: centronuclear myopathy, dominant; CNM1; MTMR14-RELATED CONDITION
Parent terms: is a autosomal dominant centronuclear myopathy; is a congenital structural myopathy
Evidence codes: IEA electronic annotation

Associated genes (4):
- mtmr14 (myotubularin related protein 14): implicated via orthology, IEA based on MTMR14 (Hsa)
- mx1 (MX dynamin-like GTPase 1): implicated via orthology, IEA based on VPS1 (Sce)
- dnm1l (dynamin 1-like): implicated via orthology, IEA based on VPS1 (Sce)
- dnm2 (dynamin 2): implicated via orthology, IEA based on DNM2 (Hsa)
